Transcription factor: Hmx1 (H6 homeobox 1)
Species: Mus musculus
Database: DoRothEA, low-confidence levels D and E
Confidence scale: A (highest, curated) to E (lowest, predicted from motifs or co-expression)

Confidence E, positive mode of regulation (389):
2300002M23Rik, 2900026A02Rik, 4930579F01Rik, A2m, Aadat, Aatk, Abcc4, Abi2, Acr, Add1, Adh1, Adipoq, Afap1l1, Afap1l2, Aga, Akap6, Allc, Anapc5, Angpt1, Ank3, Ankrd44, Apln, Arhgap28, Asb3, Atmin,
Atp13a3, Atp2b2, Atp6ap1, Atp9b, Auts2, Batf2, Bcdin3d, Bdh1, Best3, Bivm, Brd9, Caap1, Cabcoco1, Cacng5, Caprin2, Casp14, Ccdc14, Ccdc146, Ccdc150, Ccr1, Ccr1l1, Cd302, Cdh12, Cdh18, Cdk11b,
Cdkl1, Cdr2l, Cds2, Cep350, Cer1, Cers6, Cfap161, Cfap299, Chd6, Chrm5, Cmip, Cnr1, Cntrl, Col27a1, Cops5, Coq8b, Corin, Cp, Cpne3, Cpq, Cps1, Cramp1, Crb3, Csf1r, Csn3,
Ctdspl2, Ctps2, Cwh43, Cxcr3, Cybb, Daglb, Dgkb, Dhrs7, Dhx32, Diaph2, Diaph3, Dicer1, Dlg2, Dlg3, Dlgap1, Dlx5, Dmkn, Dmrtb1, Dnah5, Dnajb7, Dph1, Drc12, Dusp4, Elf3, Ell2,
Enpp2, Epn1, Erbb3, Ercc5, Erg, Ergic1, Etv5, Fabp2, Far2, Fbxl13, Fcer1a, Fer, Fgf7, Flnb, Fpr-rs3, Fpr-rs4, Fpr-rs6, Fpr-rs7, Fras1, Frem2, Fut4, Gabra1, Galnt15, Galnt5, Gas2,
Gatm, Ghr, Glcci1, Gpatch2, Gpc1, Gpcpd1, Gpm6a, Gpr137, Gpr156, Gpr18, Gpr39, Gprc6a, Grip1, Grip2, Grwd1, Hdac8, Hemgn, Hmcn1, Hnrnpu, Hoxb8, Hoxd1, Hsd11b1, Hsp90ab1, Ice2, Id1,
Idh3a, Ids, Ifnar1, Ift57, Ift88, Ikzf4, Il11ra1, Il11ra2, Il17b, Il23r, Immt, Ipcef1, Irx5, Iscu, Itgb1, Kcnh1, Kctd1, Kdelr2, Kdm5a, Kdr, Kel, Kif26a, Kif3a, Klhl2, Kmt2a,
Krtap1-5, Krtap5-2, Letmd1, Lgals3, Lims1, Lmbrd2, Lpar1, Lrrcc1, Lsm12, Macc1, Macf1, Map3k9, Marchf10, Masp1, Mat2b, Mb, Methig1, Mgll, Mia2, Mib2, Mms22l, Mon1a, Mrpl27, Mtif3, Mtpap,
Myo18a, Ncoa7, Ndrg4, Ndufv3, Nfya, Nhlrc3, Nol4, Noxo1, Npas2, Nphp4, Nras, Nt5c1b, Nts, Nuak2, Nudt5, Oard1, Odad2, Or10c1, Or10h28, Or11g1, Or51f2, Or6c3, Or7e173, Or7e174, Or7e175,
Or7e176, Or7e177, Or8d2, Or8d2b, Pak3, Papln, Pcdh11x, Pced1b, Pde7b, Pdia5, Pds5a, Pdyn, Pgbd1, Phf20l1, Phkg1, Piwil4, Plcz1, Plekhm1, Pmepa1, Pmvk, Poc1a, Ppfibp2, Ppme1, Ppox, Ppp4r3b,
Ppp6r2, Prkch, Proser1, Prpsap2, Prr30, Prr32, Prss58, Psme4, Psmg1, Ptch1, Ptges2, Rab3gap2, Rabggtb, Rabif, Ranbp3l, Rapgef2, Rars1, Rcan2, Rgs3, Rif1, Rims2, Ripply2, Rorb, Rpusd4, Rtn4,
Runx1, Samd11, Samd14, Sart3, Sash1, Scara5, Scfd1, Scgn, Scn2a, Sdad1, Sec14l1, Sec63, Sephs1, Serinc5, Serpini2, Shank1, Shroom3, Slc11a2, Slc16a4, Slc25a37, Slc2a8, Slc30a10, Slc30a4, Slc30a5, Slc38a9,
Slc6a2, Smad7, Smc5, Smim20, Snx13, Soat1, Sp5, Spata7, Spidr, Sri, Srprb, St13, St6gal2, Steap4, Stip1, Stk39, Stt3a, Sycp2l, Syne2, Sytl4, Szrd1, Tanc1, Tango2, Taok1, Tas2r120,
Tas2r136, Tax1bp3, Tep1, Tesk2, Tfap2a, Thoc2, Tie1, Timd4, Tinag, Tiparp, Tle4, Tlk2, Tll1, Tlr8, Tmco4, Tmem107, Tmem109, Tmem267, Tmem92, Tmt1a, Tmt1a2, Tmt1a3, Tnip3, Tnrc6b, Tomm34,
Tomm70a, Tpo, Trdmt1, Trim50, Triml2, Triqk, Trpm3, Tshz1, Tspan3, Tusc3, Uba5, Ubap2, Ubap2l, Ube2e1, Ube2l6, Ubtf, Ugt1a1, Usp54, Utrn, Uty, Vma21, Vps8, Wdr11, Wdr13, Wee2,
Xpnpep3, Zbtb9, Zc3h12c, Zc3h12d, Zfc3h1, Zfp37, Zfp558, Zfp592, Zfp644, Zhx3, Zmiz1, Zmym2, Znrf4, Zswim2
